Organism: Homo sapiens
Source: Enrichr library DepMap CRISPR GeneDependency CellLines 2023
Set type: genes whose CRISPR knockout reduces the fitness of a cancer cell line
Resource: https://depmap.org/

Genes (565):
ABCB10 ABCD3 ABHD17A ACD ADRM1 ADSS2 AGO2 AHR AIP AJM1 AK2 ALAS1 ALG10B ALG12 ANAPC7 ANKHD1 ANKRD11 ANKRD17 ANKRD34C ANKRD52 ANKRD65 ANP32E ANXA8L1 API5 AQP10
AQP12B ARHGAP11A ARHGAP19 ARID2 ASPM ATG9A ATIC ATP1B3 ATP5MC2 AURKAIP1 BAP1 BATF3 BAZ1A BCL6 BICRA BIRC6 BLM BLTP2 BMF BRAT1 BRD2 BRD7 BSG C10orf88 C17orf58
C18ORF21 C19orf25 C1QTNF9B C9orf78 CACNB3 CAD CADM4 CAND1 CASC3 CBFB CCDC106 CCDC12 CCDC137 CCDC43 CCND3 CCNJ CCNT1 CD151 CD2BP2 CDC25A CDC42SE1 CDIN1 CDK6 CENPX CEPT1
CHCHD3 CHD1 CHKA CHRAC1 CIAO2A CIP2A CIRSR CITED2 CLDN6 CLPB CNIH1 CNIH4 CNN2 CNOT11 CNOT7 CNOT9 COA5 COASY COG2 COG6 COPS9 COQ10B COQ2 COX6B1 CPNE7
CPOX CR1L CRYGD CS CTDSPL2 CUL2 CYB5B CYC1 CYP2A13 DAZAP1 DDN DDX17 DDX31 DET1 DHODH DHX30 DICER1 DIPK1B DLD DLGAP5 DLST DNAJA1 DNAJB1 DNAJB12 DOT1L
DPM2 DPY19L2 DPY30 DUSP4 DUXA E2F3 E2F4 EAF1 EED EEFSEC EFNA3 EGLN1 EHBP1L1 EHMT1 EHMT2 EIF3L EIF5AL1 EIF5B ELOF1 EMSY ENDOG ENSA ENTREP3 EP300 EPC2
F11R FAAP24 FADD FAF2 FAM25A FAR1 FBXW4 FGFR1OP2 FKBPL FLII FOXK1 FPGS FRAT2 GAGE12H GART GATAD1 GATAD2A GCN1 GCSH GET1 GET4 GGN GIT1 GLRX3 GLRX5
GOLGA6B GOLGA6L6 GOLGA8N GOLGA8R GON4L GOT2 GTSE1 GUCA2A H2AC21 H2AC25 H2AC7 H2AC8 H2BC14 H2BC17 H2BC18 H2BC26 H2BC3 H3-4 H3C1 H3C11 H4C3 HAPLN2 HAT1 HAX1 HCFC1R1
HCN2 HLA-C HMBS HNRNPA1 HSD17B12 HSF1 HSPA6 HTRA2 IBA57 IDH3A IER3IP1 IFITM2 IGLON5 IKBKG IKZF1 IMPDH2 INPP5K INTS10 INTS13 INTS14 INTS15 IPPK IRF2BP2 IRF4 ISCA1
ITSN2 IVD IWS1 JMJD6 JUNB KAT2A KEAP1 KHNYN KIF15 KLHL11 KLRC2 KNTC1 KPNA6 KRAS KREMEN2 KRTAP10-9 KRTAP5-1 KRTCAP2 LCMT1 LCN15 LGALS7B LLPH LRP8 LRRC37A2 LRRC37A3
LRRC45 LSM14A LST1 MALL MAP1LC3B MAPKAPK2 MAPRE1 MARCHF5 MBD2 MBNL1 MBTD1 MCMBP MDC1 MDM2 MDM4 MED19 MED7 MEX3A MEX3B MICOS10 MICOS13 MINDY2 MIOS MIX23 MLX
MMGT1 MON2 MORF4L1 MRPL12 MRPL20 MRPS2 MRPS25 MRPS28 MRPS30 MT2A MTA2 MTHFD1 MTMR6 MTMR9 MUC20 MYB MYBL2 MYLK2 MZT2A MZT2B NAA30 NACA2 NAMPT NASP NCDN
NCLN NDE1 NDUFA2 NDUFS1 NDUFS2 NDUFS3 NF1 NFATC2IP NFKBIE NIPBL NMNAT1 NPB NPEPPS NR2C2AP NSMCE2 NSMCE4A NSUN5 NUDT16L1 NUP188 OGA OR10A4 OR2M7 OR2T2 OR2T27 OR2T35
OR2T5 OR6C6 OR7G2 PACSIN2 PAN2 PAQR6 PARL PARS2 PAXIP1 PBRM1 PBX2 PCMTD2 PCYT2 PDCD6 PDCD6IP PEDS1 PEX10 PEX11B PEX12 PEX2 PEX39 PFAS PGM3 PGM5 PHF12
PHF23 PHIP PI4K2A PI4KB PIAS1 PIK3CA PIP4K2C PLAA PLEKHN1 POLE3 POLQ POM121 POT1 PPA2 PPIH PPP1R3E PPP1R3G PPP2R2A PPP2R5C PRAMEF18 PRCC PRDM10 PROCA1 PRPF39 PRUNE1
PSMD10 PSMF1 PSTK PTBP1 PTGES3 PTK6 PTMS PTP4A1 PTPN1 PTPN2 PTPN7 PTTG1 RAB18 RAB1A RAB34 RAB43 RAB7A RAC3 RANBP1 RB1CC1 RBM12 RCOR1 RELA RHBDF1 RHOA
RIF1 RIMBP3 RIN1 RMI2 RNF40 RPL41 RPP25L RPS6KA1 RRAGA RRAGC RSAD1 RTTN RUNX2 SBNO2 SCAF4 SCFD2 SCNM1 SCYL1 SDHA SDHAF2 SDHB SEC14L1 SELENOI SEPHS2 SEPSECS
SEPTIN14 SH3GL1 SINHCAF SIRT1 SLC16A3 SLC25A10 SLC25A38 SLC25A41 SLC25A5 SLC38A2 SLC3A2 SLC4A7 SLC5A3 SLC7A1 SLF1 SLF2 SLIRP SLMAP SMARCA4 SMARCD1 SMG8 SMS SMUG1 SOS1 SOWAHC
SP110 SPAG5 SPATA31A7 SPEN SPNS2 SPTLC2 SPTSSA SRSF5 SSBP4 SSH1 STAG1 STAT3 STK40 STUB1 STX4 STXBP1 SUCLA2 SUPT7L SURF4 SUZ12 SYNCRIP TACC3 TADA1 TADA2B TAF1D
TAF5L TAF6L TAFAZZIN TBL1XR1 TEDC1 TEKT2 TEX19 TFAP4 THAP12 THAP5 THOC6 TIMM8A TLCD1 TMEM151B TMEM167A TMEM53 TMX1 TOX4 TPGS1 TRAPPC2L TRIM28 TRIM46 TRIM49D1 TRIM61 TRIM65
TRIM9 TRIP13 TRNAU1AP TSC2 TSPYL5 TUBB4B TXNRD1 UAP1 UBE2A UBE2K UBE2Q1 UBE2S UBE2V1 UBE4B UBIAD1 UCN UFC1 UFL1 UFM1 UGT2B11 UMPS UNC119 UNC45A UNC50 UQCR10
UQCRB UROS USE1 USP15 USP17L10 USP24 UTP14A VAPA VEZT VPS16 VPS45 VPS52 VPS53 VPS54 WAC WASHC3 WDR48 WDR73 WDR83OS WHR1 YIPF5 YME1L1 YPEL3 YWHAG ZFP36
ZFP36L1 ZMIZ1 ZNF143 ZNF217 ZNF236 ZNF273 ZNF284 ZNF296 ZNF696 ZNF730 ZNF91 ZNRD2 ZRANB2 ZW10 ZWILCH

Gene list: Ki-JK
